Cell type: Oligodendrocyte, Cerebrospinal fluid
Species: Homo sapiens
Database: CellMarker 2.0
Cell Ontology: CL:0000128
Papers: Proteomic analysis of cerebrospinal fluid extracellular vesicles reveals synaptic injury, inflammation, and stress response markers in HIV patients with cognitive impairment. Journal of neuroinflammation 2019 (PMID 31805958)
Tissue: Cerebrospinal fluid
Condition: normal

Marker genes (5):
- MBP (myelin basic protein): experiment (PMID 31805958)
- EPHX2 (epoxide hydrolase 2): experiment (PMID 31805958)
- CRYAB (crystallin alpha B): experiment (PMID 31805958)
- PLP1 (proteolipid protein 1): experiment (PMID 31805958)
- TNR (tenascin R): experiment (PMID 31805958)
